Organism: Homo sapiens
Source: miEAA, NPInter mature

microRNAs (21):
- hsa-miR-365b-3p
- hsa-miR-6893-3p
- hsa-miR-146a-3p
- hsa-miR-155-3p
- hsa-miR-16-1-3p
- hsa-miR-199b-5p
- hsa-miR-195-3p
- hsa-miR-532-3p
- hsa-miR-15b-5p
- hsa-miR-503-3p
- hsa-miR-365a-3p
- hsa-miR-146b-5p
- hsa-miR-22-3p
- hsa-miR-491-3p
- hsa-miR-370-3p
- hsa-miR-182-3p
- hsa-miR-129-5p
- hsa-miR-199a-5p
- hsa-miR-424-5p
- hsa-miR-7153-5p
- hsa-miR-497-3p

microRNA set: ZDHHC13
